GO term: procollagen-proline 3-dioxygenase activity
Species: Mus musculus
Database: Gene Ontology annotations
Description: Catalysis of the reaction: procollagen L-proline + 2-oxoglutarate + O2 = procollagen trans-3-hydroxy-L-proline + succinate + CO2.
Identifier: GO:0019797
Parent terms: is a procollagen-proline dioxygenase activity; is a peptidyl-proline 3-dioxygenase activity
Aspect: molecular function
Evidence codes: IBA biological aspect of ancestor; IEA electronic annotation; ISO sequence orthology; ISS sequence or structural similarity

Genes annotated directly (3):
- P3h1 (prolyl 3-hydroxylase 1): enables, IEA; IBA; ISO; ISO PMID:15044469
- P3h2 (prolyl 3-hydroxylase 2): enables, IEA; ISS; IBA; ISO; 1 more
- P3h3 (prolyl 3-hydroxylase 3): enables, IEA; IBA
